# reproductive structure development

Organism: Bos taurus
Source: Gene Ontology annotations
Aspect: biological process
Evidence codes: ISS sequence or structural similarity

The reproductive developmental process whose specific outcome is the progression of somatic structures that will be used in the process of creating new individuals from one or more parents, from their formation to the mature structures.

Genes annotated directly (1):
- TCF21 (transcription factor 21): involved in, ISS

Further genes annotated to more specific terms (83):
A0A3Q1LHS9, A0A3Q1LPJ9, ACE, ADAM18, ADAM2, ADAM3A, ADGRG1, AMH, ANG, BMPR1B, C24H18orf63, CCDC182, CEBPB, CHD7, COL9A3, CRIP1, CYP19A1, DMRT1, DNAAF11, EIF2B2, EIF2B4, EIF2B5, FOXF2, FOXL2, FSHB,
FSHR, G5E622, G5E6C5, GATA1, GATA3, GATA4, GATA6, GJA1, HYAL3, INHBA, IRX5, KIT, LHB, LHCGR, LOC100126230, LOC100299732, LOC100847151, LOC101910148, LOC112442047, LOC112442048, LOC112445787, LOC112447767, LRP2, NANOG, NEUROG1,
NIPBL, NKX3-1, NPPC, NR0B1, NR2F2, NR5A1, NRIP1, NUP107, PKD1, PSAP, PTGS2, PTPRN, QSOX2, RAB13, REN, SALL1, SCX, SIX4, SOD1, SOX9, SRD5A1, SRD5A2, STAT5A, STAT5B, STRA6,
TFAP2C, TIFAB, UTS2R, WNT2B, WNT4, WNT5A, WT1, ZFP42

Identifier: GO:0048608
Parent terms: is a developmental process involved in reproduction; is a anatomical structure development; part of reproductive system development
Child terms with annotated genes: gonad development (75); prostate gland development (4); genitalia development (9); uterus development (3); seminiferous tubule development (1)
